# Olfactory Groove Meningioma

Organism: Homo sapiens
Source: DisGeNET, curated associations
Class: Neoplastic Process

Associated genes (12):
- AKT1 (AKT serine/threonine kinase 1): score 0.31; CTD; 1 papers
- SMO (smoothened, frizzled class receptor): score 0.31; CTD; 1 papers
- ALAD (aminolevulinate dehydratase): score 0.30; CTD; 1 papers
- CST3 (cystatin C): score 0.30; CTD; 1 papers
- CSTB (cystatin B): score 0.30; CTD; 1 papers
- CTSL (cathepsin L): score 0.30; CTD; 1 papers
- HES1 (hes family bHLH transcription factor 1): score 0.30; CTD; 1 papers
- NF2 (NF2, moesin-ezrin-radixin like (MERLIN) tumor suppressor): score 0.30; CTD; 1 papers
- PGR (progesterone receptor): score 0.30; CTD; 3 papers
- PTEN (phosphatase and tensin homolog): score 0.30; CTD; 1 papers
- MLLT10 (MLLT10 histone lysine methyltransferase DOT1L cofactor): score 0.30; CTD; 1 papers
- BAP1 (BRCA1 associated deubiquitinase 1): score 0.30; CTD; 1 papers

UMLS: C1335107
